Organism: Homo sapiens
Source: ChEA3 tissue library, upper GI
Content: genes co-expressed with the factor in samples of this tissue

Co-expressed genes (300):
RPS16P8, LL0XNC01-116E7.1, XXBAC-B444P24.10, AP000350.6, FNDC9, HRH3, TMEM179, NR4A3, CASQ1, ERC2, NEUROD4, INA, PCDHA11, STMN2, ECEL1P2, PTPN20, KCNQ5, DDX25, HCN2, KLHDC2, MTCYBP28, GLULP5, STMN1, RP11-1264N5.1, CRHBP,
DNAJC12, RELL2, SNPH, JAKMIP2, CRMP1, NNAT, TMSB10, ALK, PCDHA7, STMN4, DNALI1, SCAMP5, CCBE1, FRG2C, TEX21P, L1CAM, CLCN4, PARD6A, ELAVL3, SNAP91, ZNF792, TRAM1L1, CTTNBP2, APBA1, ADAMDEC1,
TMEM59L, SCRT1, CCDC28A, MPP3, TUBA5P, USP7, GPR22, RP11-44D5.1, PNMA8B, RSPRY1, SCG2, NPAS4, UCHL1, SHISA4, TRIM60, CHRNA7, PHOX2A, BRD9, LINGO2, PRSS12, PHOX2B, SLC68A1, ARHGAP42, SLC2A11, ANK2,
RP11-134F2.8, BEX1, XYLB, CDK5R2, RTN3, CUTA, RP11-567O18.1, MARCKSL1, RAB6B, CDK5R1, CACNB3, CNTNAP2, OLFM1, HDAC2, GRIA2, PRIMA1, DLL3, XKR4, CAVIN4, GAP43, KLF6, TUBB1, AC104634.3, OPTN, SSBP3,
GNG3, ZNHIT3, PLCB1, RPS6KL1, USP47, EBF3, ENO2, BUB3, PSME3IP1, NSG1, DOCK10, DPYSL3, PODXL2, RPL12P28, DIRAS2, TTC9B, KCTD16, COX6B1, AARS2, PABIR3, DLX6, FOXRED1, SULT4A1, SLC10A4, PCLO,
DCX, CALM1, CPB2, LRRFIP2, DYM, ATP6V1G1, GPR162, RP11-178C3.6, CLGN, CPEB3, NUP93, PSD2, CALM2, PABPC1L, GPN3, KIF3C, IAH1, SEPTIN6, ZSWIM6, RPL17P22, PCDH17, ATP1A3, DSCAM, NOL4L, SLIT1,
DSTNP1, PLEKHM3, RNF20, ZNF501, RAPGEF6, MTCL3, OLFM3, IAPP, VSTM2L, MEX3A, ZNF536, PLPP4, B3GALT1, ELAVL4, ST8SIA2, AFAP1, PPEF1, SRPK3, DTNA, SEC14L1, APLP1, TUBB2B, MAP7, GPRIN1, RP4-791K14.2,
MBLAC1, HAND2, RPS8P3, FBP1, SRP14, CORO2B, RP1-179N16.3, ACTL6B, AC007790.4, SYT11, PDZD4, JPT1, NMNAT2, FIMP1, RAB39B, F12, ASTN1, DYNC1I1, KIF1A, BEX2, EEF1A1P15, GNB3, H2BW2, GPR27, IFIT5,
TMEM210, CHRNA3, MICU3, ADD2, RAMP1, HNRNPCP8, DLGAP2, FGF13, RP11-196G11.1, PAK5, DLX5, RNF130, RP3-403A15.5, RP11-345K20.2, CFAP20, CAMK2N2, MARS2, CXXC4, PTPRG, PLGRKT, BTBD8, RPS4X, MRPS31P5, CCR10, DUSP26,
CHL1, TRPA1, RTN1, ZMIZ1, KALRN, PRCD, TCAF1, PKIA, TAGLN3, SCN3A, ANTKMT, LRRTM1, RUSC1, GSTA4, AC092933.4, OR51E2, NKAIN1, TUBA1A, AP4M1, MTHFD2L, SEPTIN1, TCEAL7, ETFB, BASP1, ATCAY,
REEP2, SRCIN1, TLCD3B, CRACD, CADM1, QDPR, SLC18A3, STX1A, WBP2NL, PGBDF, RNASEK-C17orf49, CIB2, CYP4F8, SLC30A10, BRPF3, RP11-157L3.11, CGREF1, MUC12, TEDDM1, SYT1, PDZD9, PNMA2, ACAD8, AC008753.3, EXOSC5,
FGD3, ASCL1, KLHL13, TBCC, CBX3P2, S1PR3, RBM11, DCLK1, HMX2, MAPRE2, LRFN1, FGFBP2, DTD1, CPNE8, ATP5F1E, CDIP1, PLPBP, C12orf76, MTCO1P42, ZIK1, HMOX2, DCAF12L2, ZMYM5, GPANK1, NDUFB5

Transcription factor: SOX4 (SRY-box transcription factor 4)
